Set: tho complex
Species: Homo sapiens
Database: Harmonizome dataset COMPARTMENTS Text-mining Protein Localization Evidence Scores
Description: The THO complex is a nuclear complex that is required for transcription elongation through genes containing tandemly repeated DNA sequences. The THO complex is also part of the TREX (TRanscription EXport) complex that is involved in coupling transcription to export of mRNAs to the cytoplasm. In S. cerevisiae, it is composed of four subunits: Hpr1p, Tho2p, Thp1p, and Mft1p, while the human complex is composed of 7 subunits. (Gene Ontology, GO_0000347)
Set type: cellular component
Association: protein-cellular component associations from automated text-mining of biomedical literature
Measurement: association by text-mining

Genes (28):
- THOC5 (THO complex subunit 5)
- THOC7 (THO complex subunit 7)
- THOC2 (THO complex subunit 2)
- SARNP (SAP domain containing ribonucleoprotein)
- THOC1 (THO complex subunit 1)
- THOC6 (THO complex subunit 6)
- ENY2 (ENY2 transcription and export complex 2 subunit)
- NXF1 (nuclear RNA export factor 1)
- SUPT4H1 (SPT4 homolog, DSIF elongation factor subunit)
- MED10 (mediator complex subunit 10)
- ZCCHC7 (zinc finger CCHC-type containing 7)
- NUTF2 (nuclear transport factor 2)
- DIS3 (DIS3 exosome endoribonuclease and 3'-5' exoribonuclease)
- ALYREF (Aly/REF export factor)
- DDX19B (DEAD-box helicase 19B)
- RAE1 (ribonucleic acid export 1)
- HSPA4 (heat shock protein family A (Hsp70) member 4)
- GLI2 (GLI family zinc finger 2)
- UBE2D2 (ubiquitin conjugating enzyme E2 D2)
- TOP1 (DNA topoisomerase I)
- AICDA (activation induced cytidine deaminase)
- PTK2 (protein tyrosine kinase 2)
- UBE2H (ubiquitin conjugating enzyme E2 H)
- HNRNPDL (heterogeneous nuclear ribonucleoprotein D like)
- LGALS4 (galectin 4)
- HNRNPC (heterogeneous nuclear ribonucleoprotein C)
- CXCL12 (C-X-C motif chemokine ligand 12)
- PTPRD (protein tyrosine phosphatase receptor type D)
